Organism: Homo sapiens
Source: Harmonizome dataset Pathway Commons Protein-Protein Interactions
Set type: interacting protein
Association: protein-protein associations from low-throughput or high-throughput protein-protein interaction data
Measurement: association by data aggregation

Genes (27):
INPPL1 CBLB CRK PIK3R2 SHC1 AGO2 AP2A1 IKBKG EDC4 SOS1 UBASH3A CBL RAPGEF1 EPS15 CASS4 UBASH3B MAP4K5 DDX6 TTBK2 ARF6 AGO1 PIK3R3 ABL2 GRB2 AP2M1
SOS2 PIK3R1

Gene set: ASAP3
ArfGAP with SH3 domain, ankyrin repeat and PH domain 3. This gene encodes a member of a subfamily of ADP-ribosylation factor(Arf) GTPase-activating proteins that contain additional ankyrin repeat and pleckstrin homology domains. The Arf GAP domain of this protein catalyzes the hydrolysis of GTP bound to Arf proteins. The encoded protein promotes cell differentiation and migration and has been implicated in cancer cell invasion. Alternative splicing results in multiple transcript variants. [provided by RefSeq, Jan 2009] (NCBI Entrez Gene Database, 55616)
Link: http://www.ncbi.nlm.nih.gov/gene/55616
